GO term: negative regulation of cytoplasmic pattern recognition receptor signaling pathway
Species: Rattus norvegicus
Database: Gene Ontology annotations
Description: Any process that stops, prevents, or reduces the frequency, rate or extent of the series of a cytoplasmic pattern recognition receptor signaling pathway.
Identifier: GO:0039532
Synonyms: negative regulation of cytosolic pattern recognition receptor signaling pathway
Parent terms: is a negative regulation of immune system process; is a regulation of cytoplasmic pattern recognition receptor signaling pathway; is a negative regulation of intracellular signal transduction
Regulates: negatively regulates cytoplasmic pattern recognition receptor signaling pathway
Child terms with annotated genes: negative regulation of toll-like receptor 3 signaling pathway (4); negative regulation of toll-like receptor 9 signaling pathway (5); negative regulation of MDA-5 signaling pathway (4); negative regulation of RIG-I signaling pathway (8); negative regulation of nucleotide-binding domain, leucine rich repeat containing receptor signaling pathway (4); negative regulation of inflammasome-mediated signaling pathway (19); negative regulation of cGAS/STING signaling pathway (18)
Aspect: biological process
Evidence codes: IEA electronic annotation; ISO sequence orthology

Genes annotated directly (3):
- Tnfaip3 (TNF alpha induced protein 3): involved in, IEA
- Tarbp2 (Tarbp2 subunit of RISC loading complex): involved in, ISO
- Rnf39 (ring finger protein 39): involved in, ISO

Genes annotated directly: involved in, IEA; ISO (5):
- Itch (itchy E3 ubiquitin protein ligase)
- Marchf5 (membrane associated ring-CH-type finger 5)
- Sec14l1 (SEC14-like lipid binding 1)
- Tax1bp1 (Tax1 binding protein 1)
- Tspan6 (tetraspanin 6)

Further genes annotated to more specific terms (56):
Aars2, Abhd17a, Abhd8, Akt1, Aurkb, Banf1, C1qbp, Cptp, Csnk1a1, Dhx58, Enpp3, Erbin, F2rl1, Fam120a, Fbxl2, Gpatch3, Gramd4, Hspa8, Irgm, Lamp2, Lyplal1, Mefv, Nlrc3, Nlrx1, Nploc4,
Ogt, Parp1, Pcbp2, Peli2, Pld3, Ppp6c, Ppt1, Prkdc, Prmt5, Ptpn22, Ptprs, Rab7b, Riok3, Rnf125, Rnf170, Sirt2, Smpdl3a, Spsb3, Tkfc, Trem2, Trex1, Trim11, Trim31, Trim65, Ubqln1,
Ufd1, Usp18, Zdhhc12, Zdhhc18, Znfx1, Znrf4
